SMAD2
Homo sapiens, Harmonizome dataset JASPAR Predicted Human Transcription Factor Targets 2025

SMAD family member 2. The protein encoded by this gene belongs to the SMAD, a family of proteins similar to the gene products of the Drosophila gene 'mothers against decapentaplegic' (Mad) and the C. elegans gene Sma. SMAD proteins are signal transducers and transcriptional modulators that mediate multiple signaling pathways. This protein mediates the signal of the transforming growth factor (TGF)-beta, and thus regulates multiple cellular processes, such as cell proliferation, apoptosis, and differentiation. This protein is recruited to the TGF-beta receptors through its interaction with the SMAD anchor for receptor activation (SARA) protein. In response to TGF-beta signal, this protein is phosphorylated by the TGF-beta receptors. The phosphorylation induces the dissociation of this protein with SARA and the association with the family member SMAD4. The association with SMAD4 is important for the translocation of this protein into the nucleus, where it binds to target promoters and forms a transcription repressor complex with other cofactors. This protein can also be phosphorylated by activin type 1 receptor kinase, and mediates the signal from the activin. Alternatively spliced transcript variants have been observed for this gene. [provided by RefSeq, May 2012] (NCBI Entrez Gene Database, 4087)

Link: https://ncbi.nlm.nih.gov/gene/4087
Set type: transcription factor
Association: target gene-transcription factor associations predicted using known transcription factor binding site motifs
Measurement: association by computational motif search

Genes (2500):
SLC39A13-AS1, ENTPD8, TUBGCP2, DHRSX, ZBED1, H4C15, GLRX3, RORA, AFDN, VPS37C, PRR20E, CDC42EP5, PTPRN2, BRD1, CT45A8, FRAT1, USP48, CORIN, RPS2, MADCAM1, APBA3, SPAM1, C1QTNF5, TBC1D16, POLR2J3,
ECE1, AK8, SPPL2A, TRIR, ZFAND2A, SAMD4A, CHRNE, TBPL2, FST, NAA60, ZNF597, POTEF, ELOF1, PCGF3, TDRP, CILP2, PPP1R9B, COLEC11, HS3ST3A1, ANXA6, AURKAIP1, IZUMO4, H2BC4, GNPDA1, RSRP1,
EPB41L2, SCO2, HID1, PXDN, SYT8, ERLN, ITIH5, SERPINF2, LYNX1, LYNX1-SLURP2, RAB40B, BCL2L11, FNTA, IL6R, TNFRSF18, TAF11L7, FAM171A1, MUC2, ERBB3, H2AC19, NVL, SMIM1, MEGF6, KCNH8, KCNQ2,
HACL2, ETHE1, LRRC75B, MTMR6, NKAIN1, MTHFD1, CLEC11A, BICD1, H2AC1, TMEM254, ELL, RNF170, HOOK3, UNC79, NUTM2E, ADM2, ZNF562, FGF3, GORASP1, FAM89A, PCSK1N, BTBD7, UNKL, DUOX1, GP1BB,
MPP3, UXT, MOB3A, PACSIN2, CHKB, CSNK1D, NSMAF, ITGB2, MAP4K3, PTBP3, TMEM215, RHOB, AIFM2, BORCS6, MMP23B, MRC2, PLA2G2C, FNBP1, PNPLA3, IQGAP3, CDH9, TMEM50A, RPS6KB1, MLNR, NLN,
GFUS, CHMP4B, LIPT2, POLD3, H3C7, NLRP4, CTHRC1, CCDC200, BCORL1, NEK9, MTNR1A, CLSTN1, S100A10, TAMALIN, ARHGAP21, ZC3H8, AGPAT2, AGO2, SLIT3, FOSL1, DUSP8, CTBP1, NOP2, EDIL3, TMEM120A,
GFPT2, DDX56, PIGL, MRPS31, SHROOM2, GPRIN2, TTC7A, FZR1, GPR108, TRIP10, PAIP1, ARHGAP8, GABPB2, CDC42SE1, CDK12, SACK1F, SHC2, RIPK4, H3C13, ARPIN-AP3S2, TXN2, MYO1D, DVL1, PER3, GRAMD2A,
RNASEH1, TRAF6, RAG1, CT45A7, GINS4, CNOT12, UPF3A, TBC1D28, FUT1, PSMC4, PRPF31, KRTAP10-12, ISY1-RAB43, SYT15, TUBA1C, ECM1, SH2D3C, ATP8B4, SLC48A1, DMRTA2, CALHM2, SNTA1, MYNN, UGGT2, EGFL7,
ZNF584, SERGEF, KLHL26, MAN1B1, SLC22A17, KDR, FBXO10, SCRN1, PDCD1, UNC13A, RPL15, ANO4, KIF3A, PM20D1, PITX3, AIFM3, SNRPA1, QPRT, SPG21, POFUT1, HSD3B7, PLAGL2, MLLT6, MBD4, ZNF428,
MORN3, XPNPEP1, HOXA7, ANTXR1, AMMECR1L, CRELD1, FBXO3, SCMH1, LRFN1, PTCHD1, STX1A, H2AZ2, ADGRL1, UBL4A, INTS10, DCTN1, TEAD3, RABAC1, ZNF627, MAPK11, SKP1, NKD1, DCP1A, PTGER3, FLII,
PKMYT1, ZDHHC1, ANXA11, GGACT, C1QL4, TCF25, TAGLN2, FOXI2, FERD3L, PDIA3, REXO1, ST20-MTHFS, APEH, DDB2, MBOAT7, TSEN34, ORAI2, CDC45, CAPNS1, UFD1, BCL6B, CTNNBIP1, TRMT2A, AK1, CFAP57,
SLC2A13, TRPV4, ZNF189, HES7, UBXN6, ATAD2B, LPCAT3, ADSL, EIF5AL1, FADS6, OSER1, KLHL21, SLC7A14, HMGB2, DNAJB11, CRTC3, GAS2L1, MED9, SETD6, SP8, GRN, PTGER1, SPICE1, YTHDF1, WWC2,
CNKSR3, MBNL3, CPEB3, YDJC, EIF3CL, VIPR2, COL4A3, KLF13, HAP1, SF3A2, CDKN2A, CPAMD8, SLC33A2, RNF208, GPBP1, TP53BP2, BIN1, PDCD6, NAPRT, MSRB1, RRAD, PNMA6A, MRPS35, PDF, GK5,
BICDL2, PPP3CA, FAM193A, GMPPA, SIGLEC5, GJA3, SH3KBP1, CYTH1, SMARCE1, ZMYND19, HLA-C, SEC31B, CDC42BPB, FAM168B, SGTB, DNASE2, SDHAF1, MRPL30, GPR143, MRPS7, RRM2, XPO6, PIEZO1, TWIST2, INO80E,
CCNG2, GRB2, MEGF11, CYTH3, PNCK, PI4KA, LGMN, KIAA0319L, ACAA1, PPDPF, IL10RA, TMED7-TICAM2, DIABLO, FAM53B, FGFR3, RBBP7, NYNRIN, DPY19L3, IL20RA, PLXNB2, GTF2H3, RPP40, COG8, SLC41A2, LIN9,
PSMB2, SAR1A, ZSCAN5B, OTUB1, TCAF2, METRN, FOXP1, MIER2, TLE1, TMEM250, SELENOV, TGIF2-RAB5IF, CPSF7, SDHAF2, E2F8, RRBP1, CCNK, SETD3, DCUN1D2, LBHD1, MFSD1, RRS1, METTL26, SLC7A1, YBX2,
MSI1, RTKN2, NDUFAB1, DPY19L1, SPINDOC, TRAPPC14, CT45A10, AFAP1L2, PGBD5, CA8, CLIP1, TOE1, TMEM121B, CFDP1, ITGB4, VAX1, NPAS2, CYB5R3, NUMBL, CDCA2, TMEM80, TGOLN2, KCNJ11, CTDSP2, STAP2,
IFT140, PHKA2, LMF1, LZTS1, GIPC3, DNAAF11, TMUB2, CDKN2AIP, TIGD7, ZNF75A, CASTOR1, MYRF, MAP3K7, ZKSCAN7, SETX, TBC1D32, EVPLL, XAB2, HSD17B14, MFNG, OPN1SW, ADAMTS10, FAT4, COX10, B3GALT6,
RET, LRRC55, SPDYE4, FGF21, USH1C, KLF10, TFPT, HIVEP3, JADE2, ASDURF, KRTAP29-1, EFCC1, SPHKAP, ANKRD53, SLC32A1, KANK2, IL17RD, RTN4, ENTHD1, STAM2, IL4I1, TOP1MT, FRAS1, TMEM233, SH3BP4,
AHNAK2, GPR37, RIMOC1, SAGE1, KRTAP11-1, ATF6B, ZFR2, ARG2, MAMDC4, CEACAM19, HSPB1, HDLBP, SLC27A2, TULP1, GPER1, RHBG, NIPSNAP1, EGLN3, CACNG7, TMED10, NCR2, GALR2, SBF1, DIO3, MED16,
ZNF44, PTMA, THPO, SEMA3D, VSIG8, LMNTD2, CERT1, PLPPR2, TAF11L6, TAF11L3, TAF11L4, COXFA4, ADAP1, SKIL, ZFP92, NIT1, APLNR, RNF141, GALP, RNASE7, ZNF564, APIP, PFDN2, CD164L2, PCDH7,
AP2S1, DEGS2, SLC25A3, AKT1S1, POLR2L, PPIL2, GSN, FHOD1, ABLIM2, PPIB, MLXIPL, DHH, FJX1, MTFR2, ZNF385C, PAOX, SLC38A10, MMP11, IFI27, BLOC1S3, GNPNAT1, CDK4, NDUFB10, TCERG1L, ODR4,
ITGA5, PYY, SERPINB6, FMR1, HSPD1, ANP32B, PTRH1, RFX1, KCNC1, AK3, PARL, DUOXA1, NDUFAF4, PRELID1, CACNG6, IRX6, POLR1A, COL25A1, RNASE3, MYO9B, RASSF3, LMBRD2, NUDCD3, RAB24, HAUS8,
ZNF185, NAGS, EML3, SLC25A40, RWDD1, DPAGT1, CDH4, SRL, TIMM17A, GGTLC3, TFE3, CREB3L4, RAB3B, ZNF74, MTSS2, TMEM267, GATD3, KRABD3, FGR, P2RX4, ITSN2, TMEM203, CTCFL, ANKLE2, CABP7,
ZKSCAN4, NDOR1, SCPEP1, NDUFAF1, SETD5, FAM181B, HBEGF, RASSF7, PRX, SLC16A2, REPS1, ATXN7L3, MAGEB6, IFNGR1, EEIG2, H2AC11, ARB2A, ABCE1, SYT2, ELP5, HDDC3, NKX6-2, ZDHHC20, PTGIS, ZNRF3,
ANGEL2, TYK2, UBB, RNF224, SNX16, CLCN7, ZNF343, UBE2K, UNC13D, GLS2, GTF2IRD2B, RASAL1, THSD7B, SLC1A3, STK39, PDE4C, RACK1, ENTPD6, WNT4, ABLIM3, GTF2H2, ZNF844, TMBIM1, IL4R, MRPS24,
F2R, ANXA8L1, PIAS4, TUBD1, CLASP1, STK32C, RASGRF1, TRAF4, FGF6, PFDN1, FOXO3B, NXT1, CPT1B, NKX2-6, CXCL14, PGF, PHLDB3, PRPSAP1, ERO1A, H2AB2, FBF1, TRAPPC8, SLC45A1, SPATA4, PPAN-P2RY11,
TBK1, C5AR2, RASL12, IL32, JAM2, ASMTL, KAT7, OR13C8, MED21, KBTBD13, PPP1R15A, ACHE, MRFAP1, SPDYE18, BBS1, IFRD2, RPL26, SHOC1, LINC02762, ENO3, RICTOR, SNAPC2, ZNF569, PHYKPL, NUCB2,
ASB1, FAM76A, TMEM256, C2CD4C, RIMS2, TCEA1, MORC4, SCN3B, SLC7A4, INPP5E, VCP, ADAMTSL5, HES6, ADAMTS3, NYAP1, ANOS1, ERBB4, DPF1, VPS4A, KLF15, ZBTB14, CALCR, CBLN3, PPIL6, CNTN3,
TXNRD2, CCND2, TMEM47, PDS5A, PLEKHA2, TPT1, ILRUN, SLC18A3, KCP, N4BP2L1, NPTXR, NCOA6, CDIP1, TPTE2, SIGLEC14, KBTBD8, LRP2, TOM1L2, CHKA, CHSY3, CLDND1, HSD17B4, PROSER1, DKK3, MAP3K12,
RBFOX3, SPG7, MORC1, FAM120A, RADIL, MKKS, KCNK17, POFUT2, METTL18, SSH1, SPAG9, MYL9, MYO10, RASSF1, ANKRD11, GNG12, ZNF699, JKAMP, GTPBP4, SHISA2, DOCK6, PSMC3, USF2, PNMA3, QKI,
TTC21A, NETO2, JOSD1, PLEKHG1, CXCL16, PABPC3, ID4, RBMS1, MNMIP1, OTUD4, ADSS2, SELENOO, CENPVL2, DRC3, PLCD1, ZNF513, ERMAP, ASAP3, MBOAT2, FZD7, TBCD, POLK, SEC16A, CPLX1, AKAP8,
ARL8A, SRXN1, H2BC17, IQANK1, RAB29, SERINC5, GLRX2, PLBD1, LRCOL1, TRIM26, ALG12, SLC35E4, HELZ2, NDUFA7, SNX1, AFAP1, TANGO2, GAPVD1, TELO2, MTMR3, TLR5, SRGAP2, LSM10, LAMA1, NCDN,
ARVCF, USP3, CYRIA, CIAO2A, CALM2, CCNA2, RASA3, FANCA, PDE7A, SCGB1D1, SNAPC4, CYS1, WDR46, DNAJC11, SOWAHC, FLVCR1, MRPL39, TAF6, HECW2, RBKS, SLC25A29, MAP4K5, RHOV, RHEB, TPPP,
MPZ, B3GNT9, TOR1A, LMO1, MRPL50, RAB19, PRICKLE4, GNL1, SLC6A3, TMEM147, PTPRU, UNG, YARS2, VCPIP1, LTK, METAP1, RAB32, PROC, H1-0, WASHC1, SLX9, H2BC26, GOLGA8A, SAFB, RIBC2,
TMSB4X, FOXJ2, SQLE, HUNK, MYO1E, GPR107, KIF27, SMC1B, PARP11, RGL4, SLBP, LNX1, ARHGEF3, FMNL3, NDRG2, COX6B2, LIAT1, ANAPC1, BCL2L14, SMARCC1, RAN, MRPL13, SCARF1, TPSB2, JAK1,
POC1B-GALNT4, AASDH, FEM1C, CCT7, SH3BP5L, DCAF4L1, EIF2B1, SRSF3, SRSF2, KIN, BBS7, ZNF572, PSME3, GJD3, CHEK2, ZNF70, ATP5F1C, TZMP1, SSRP1, SOS2, GLB1L2, P2RX2, SLAIN2, HGH1, PLSCR1,
PRSS57, FAM117A, RBM39, DNAAF5, NKTR, MYD88, BMP8A, DMXL2, BAK1, SIVA1, ASB6, CADM4, PHF13, BEND2, ZNF384, EFHD1, CORO7-PAM16, PARN, PEX11A, NOP58, GNPTAB, CFLAR, GDNF, MBLAC1, AKAP14,
PRR15, WDR93, CYB5D2, ZNF444, H2BC1, TSEN54, PPP2R3B, ARL2BP, GRB10, GPR173, RARRES1, ARL4C, ELMOD1, EFNB2, VSX1, KDM6A, ARPC1A, ZNF746, U2AF1, CREBBP, UBALD1, DAAM1, MRPL18, DRD1, PTBP1,
DSEL, AKAP8L, CENPV, LATS2, CYP2U1, TCP1, BNIP2, RELL1, SLC4A11, SUMO2, ARID4B, RPH3AL, ATG3, DECR2, DNAAF9, CAMSAP1, MCIDAS, MAPK12, FGF4, TRIM46, DTNB, IER2, A4GALT, DEPDC7, STX10,
STX16, DUSP3, POMGNT2, ZFTRAF1, TMSB15C, PLA2G7, SPRYD7, THRB, SORCS3, PTTG1IP, FIGNL2, CDCA7L, TMEM88, LARP4B, AKIP1, ALYREF, COBL, ZNF174, PSMC3IP, LRRC3C, XXYLT1, PCMTD1, ZSCAN32, SLC25A6, DENND2B,
INSYN1, SLC9D1, NLGN2, PRKD2, KIF6, DTD2, CIB1, KCTD9, AXIN1, TOMM22, ZNF260, SCAP, SMARCD2, LOC102724560, KDELR2, RPS19, RNF24, ESRP2, LAMA5, UTF1, EPOP, BTG1, DENND2C, GPAA1, TNS1,
GPR27, DCBLD2, TMTC4, RAX, MUTYH, ARFGAP3, PRKCA, SRP9, ARHGEF35, SLC35F3, OTOP1, ZNF596, RGCC, CSRNP2, RPS29, TMBIM6, TTC9B, PSKH1, DDHD1, OTUD7A, PLA2R1, TMCC1, TTBK2, RGPD6, ZNF48,
ADAMTS7, RBM15, GATD1, DYNLT1, SOX8, RABEPK, RNF103, CCDC88C, CT45A5, ADAM19, PDCL, TSLIG3C, COQ5, TFB2M, BAG4, CNST, EMC3, SPAG1, N4BP2, ARHGDIA, ING5, CYYR1, ADORA2B, SEMA4F, FKBP5,
NTN4, PSMD4, BSN, SLCO4A1, LAMP1, ZZEF1, NUBP2, NCOA5, THNSL2, TBC1D25, WAC, NDUFA6, ZNF669, COQ10A, CUL7, TMEM41B, DIPK1B, IL3RA, PAFAH1B1, CD200, NUP50, EOLA2, ZNF723, TAGLN, GPR152,
AZIN1, EEF1A2, LYPD5, CHST14, ZNF75D, IGSF8, MYCBP2, KLK15, HOOK2, OR2V2, BTNL2, ADGRA2, DHDDS, TMEM161B, SYN2, SYPL2, VILL, KRTAP19-2, DUSP28, NBPF4, TM9SF4, GNG7, CROCC2, APOL4, VSIG10L,
SLC8A2, GALNT18, REEP4, GLRA1, CBR1, TRAF3IP3, MKS1, NEUROD2, ISLR2, PRDX5, FXYD3, KRTAP12-3, RNF39, TUFT1, PTK7, LEMD1, S100A8, RIMBP3B, ZNF345, TMEM82, CRIP2, SPNS1, ETNK1, SMCR8, TDRD5,
PRAMEF26, LY6G6F, ZNF790, ROBO2, LFNG, LITAF, PAX5, ZBTB47, CASP4, EPS8L1, CABP4, ADM, CD1E, SCN2B, BMF, SLC6A4, MED24, LILRA5, ZNF283, SLC25A15, RHOBTB3, CD48, TOR3A, ZNF574, TOP3A,
RTF1, HSPB6, SLC9A1, SLC10A1, PGLYRP4, PLD4, DDX11, METTL4, SMCP, CNTN4, SH3BP1, DSTN, NDC80, IQCF2, TMPRSS2, TMPRSS4, SLC2A4, CEACAM5, DPP3, CAPN6, LY6G6F-LY6G6D, TAF11L13, ANKRD40CL, MARCHF9, FTCDNL1,
NKAIN3, ADAM11, SKA1, ZDHHC3, KCTD17, SCN1B, ZIM2, FOXP4, TSR3, ABCB6, GPS1, EPG5, CHCHD10, PDZRN3, SHARPIN, TRPC4AP, ZNF146, NPHS1, TMED2, EEF1G, RIMS3, NUP210, PF4, CXCR4, HDAC6,
CNPY2, CCM2, MPZL2, TAF7, TXNL4B, ZNF215, ARMCX6, GATAD2B, CIB2, METTL2A, SLC34A1, INPP5K, SOX30, PSD4, TMEM184B, TPR, MARVELD3, DZIP1, PEG3, HMX1, ZNF878, TTC4, GNPTG, DBF4, METTL2B,
CACNG1, SDF4, ZNF180, SFXN5, SH3BGRL3, EFNA4, MCM6, PDZD2, KRT23, KRT26, SMARCD3, NXPH2, LYPD6B, PRICKLE2, NPPB, VWA5B1, WDR81, MAP9, COL4A1, ZNF852, P2RY6, SVEP1, LTBP3, CCDC14, IDH3A,
CLIP3, POLR2E, HAPLN3, IL3, NFATC3, PPOX, HNF1B, SPATA22, THBS2, ARMC5, TMEM190, KIF5C, MOSPD2, STMN2, CEP164, GMCL1, AHCYL1, PRRC2B, AK7, GRAMD1A, LINGO3, BTBD2, PAXX, TLE7, STING1,
SGO2, INSYN2A, WDR97, CIMAP1B, EFNA4-EFNA3, LRRC27, CLEC18A, GBX1, ABI1, EAF1, EHMT1, PPA1, YBEY, SLC38A5, NTN3, TSR1, TEAD2, CAMLG, XBP1, INF2, UBE2J2, ZNF141, CLDND2, INPP4B, TNFRSF21,
CKAP2, SPATA1, KDM4D, SFSWAP, PTPRCAP, PRSS8, CTAG1A, HEATR5A, HDAC8, TMEM161A, STON2, GRINA, NIM1K, CDR2L, FNDC1, ACOX3, NEK3, LAD1, CTNS, MT1H, MMP1, IRF2BP1, AP4E1, FGF18, GPBAR1,
NAT14, ARL6IP1, SYTL1, BARD1, SPDYE2B, CKAP2L, CSTF1, COPB2, LKAAEAR1, ASTE1, CSTB, TRAF7, WAS, FBXL4, LHX6, SLC38A4, CENPM, DHX34, DCHS1, SPTSSA, OVCH1, GRIN2C, DDX28, PTCD3, SLC44A4,
CWC15, NDUFV2, PLP2, CPSF1, CTDP1, NFKBIL1, MOAP1, MFAP4, SNX7, NOL4, MEF2C, SMIM10L2B, KCNJ4, PACS2, ERN2, TNNT3, SOX15, HES4, BACE1, ELMO3, SLMAP, PRMT9, TRMT61A, TMEM26, OR1I1,
PGBD1, ATP6V1D, IL11RA, SELPLG, KIRREL2, SBK2, EIF2AK1, SPDYE2, COX7A1, LCMT2, PEX6, POLR2J2, POLR2J, ZNF570, MAPDA, TOX, PIWIL1, ID3, THOC6, PNPLA2, PXDC1, CSF3, HSD11B1L, PICALM, ATP4B,
ZNF443, USP42, MCM3AP, TNNC1, ADGRG2, ALX3, POLG2, GPX5, CASTOR2, MICOS13, SEPTIN6, TAF11L11, BLTP2, PRELID3A, LYSET, SPACDR, CHCT1, H2AC4, SMIM45, CD8B2, SYT7, GRID2IP, ZNF213, TUBA1A, CALY,
SYNGR4, OCM, EPHA10, FAHD2A, RELB, KHDC1, ADARB2, DSC3, NBAS, F12, OR2M7, SV2B, DKKL1, RHPN1, ALPK3, LRRC41, IL17REL, NPPA, PSORS1C1, APOL6, REEP1, KCNH5, PLEKHH1, PSMA8, ZNF317,
XPR1, GREM2, CSTF3, ZNF641, GDAP1L1, RCN1, TMEM221, NDUFB1, KANSL3, OSMR, SLC35B4, TMEM143, PLK3, TTLL6, KCNIP2, WDR55, MKX, MED13, SIGLEC9, FAM156A, INTU, KRT24, SLC4A9, TMEM248, NXPH1,
NANOS3, ARHGEF7, ADAMTS9, GRHL3, MYO7A, FER1L5, CLNS1A, PUF60, FAM3B, PLCXD3, PCDHA6, RUNX2, IFNL2, TIMM10, SLC12A1, GABARAPL2, EXOC3L2, SCAMP2, ZNF442, SERAC1, TTR, SHROOM1, RPS8, CC2D1A, TASOR2,
ARHGAP45, FAM237B, PLPPR3, PLAAT2, UPK3BL1, RPS21-DT, CIMIP2A, CHST1, TRAPPC6A, LMBR1L, SMPD2, DDI1, TRIM5, FUOM, CHST15, DCTN3, CHRNA3, FOXM1, CDCA5, PAGE1, PALM, ZFPL1, AMIGO2, OR56A3, NEK7,
EVC2, HSF5, BOLL, DNAJC27, RAP1GAP2, TULP3, LPAR2, PIK3C2A, TRPM4, DISP2, FHIT, VPS39, UAP1L1, WNT9A, UEVLD, DYRK3, ARHGEF25, SNF8, PIPOX, LGALSL, NEMF, TBC1D3, GTPBP3, ABCG5, SHTN1,
DOCK3, COL8A1, ZNF717, LRRC58, AP1M1, GPIHBP1, EPB41, SH2D6, ZDHHC5, CCPG1, LSM2, OCEL1, HPDL, KITLG, RFK, SACK1E, USP28, ARID3C, NAPSA, PKDCC, NFE2L2, MAMSTR, ATG2A, SCARA3, KLF14,
ISCA1, ZNF177, ACTL9, ACOT9, POMC, FAM124A, UNK, TVP23B, CCDC92, NINL, FBXW11, PCBP1, ZNF860, PROM1, PCCA, GPX1, TSPAN9, RASD1, GCA, NBPF10, TBC1D3B, SPIB, VGLL2, TBC1D3G, SEPTIN5,
PIERCE2, HYCC1, DISP3, MISFA, ALKAL2, DUT-AS1, TBC1D3I, SYT5, WNT1, ZBTB7C, SHANK3, SAMD4B, ADCY8, ABHD14A-ACY1, RIPK3, GLIPR2, TFAP4, TSPAN17, NID1, PHF23, VAV3, CHCHD7, EPOR, TNFRSF12A, SMIM14,
LLPH, COL9A3, IGSF3, PRR36, TEX10, MRPL16, SSC5D, ZNF423, NEDD1, SHISA9, ENTPD2, UBE2G2, FASTK, B9D1, UBE3D, KCNS2, PRKACB, KIAA1549, BDH1, DHPS, AURKA, ACD, NDUFA13, ACVR2A, ZNF473,
URGCP-MRPS24, SEC22C, TMEM53, FZD8, ANKRD37, SLC7A3, HLA-E, PIK3C2B, FGF13, PUM2, PARP1, UBR7, CDC25A, LRIG3, TTC33, GRIK3, CDC27, KCNK12, GPR176, UCHL5, IRX2, OR6B2, RHOG, TLN1, DHX37,
EZH2, SPHK2, TMC6, MMP24, ZNF154, MANEAL, SLC43A2, ROGDI, C1D, LGR4, FOXJ1, TTPA, PAEP, SMIM7, MINPP1, GMFG, PLAG1, ZNF559, SENP1, SAMM50, ZNF791, ZNF799, FGFR1, UBE2W, NDUFA2,
GFI1, SCAF4, VRK3, FBXO5, SNX5, MED10, ARHGAP39, MUC5B, LUC7L3, DUSP16, PPP1R18, MICALL2, MYBPC2, LIMA1, TIRAP, TNNI3, ISG20L2, INSM2, PLIN3, NEK11, ZFYVE9, LNP1, AJUBA, CARD16, MAPRE2,
L3HYPDH, STAU2, RCOR1, COL4A4, TSSK6, SORT1, RNF157, RGS9BP, PTER, E2F6, RAB4A, NKX2-3, ZFP28, BICD2, CD47, HCN2, SCYL1, RPL18, NHLRC3, L1CAM, SLC9A7, LZTS3, TUBB2A, ST3GAL1, MON1A,
RBM44, PINLYP, ANKRD13D, TBC1D9, TBC1D7, HSPA8, NEDD4, ZMYM5, MIPEP, CNIH1, PHF19, VPS16, TNFRSF11A, PYM1, WASHC5, MACO1, NSD3, TOMM70, WARS1, ATP5PD, RO60, GON7, SLC49A4, PRAG1, PHETA1,
MARCHF5, LHFPL6, STIMATE, STIMATE-MUSTN1, ARMH1, CIMIP2C, LIF, MCL1, OTULIN, BCL2, RAB6B, RAPGEF2, POC1A, RFFL, TMEM242, PYGO1, RIPPLY3, GFER, FOXE1, ATRX, SNAPC5, RSPH10B, CKAP5, ABL2, GTF3C4,
POLR3D, KLF2, ZNF540, HSPA1B, MYBBP1A, PTAR1, NUP98, DENND4B, GAL3ST4, GNG4, PRPF8, KIAA1143, TWF2, IPO4, CEP70, CHRM4, USP34, KIF15, COPB1, XPO4, GALE, DHTKD1, CCDC83, IDH3B, ETV5,
ITGB1BP1, PRDM14, TCFL5, MCOLN3, CPSF3, TTLL7, DAB2IP, SHCBP1, TJP2, TJP1, PER1, ARHGEF15, COA7, VAMP2, PLXNB1, PGAP2, XKR8, KMT2A, PJA2, LRCH2, CLSTN2, PPP1R1C, LMAN2L, NANOS1, PTX4,
COLEC12, IMMT, RBM18, GGNBP2, ABCC8, GOLGA3, BLACAT1, PIGS, PMPCA, BLMH, HHEX, FAM168A, ICA1, CRLF3, SH3PXD2B, CD79B, TMEM18, RBM4B, ADI1, EXPH5, TBC1D8, PRPF38B, CNOT11, GPCPD1, VAT1L,
ELOVL7, CFAP97, RCAN2, BEND7, BGN, ZNF77, GIPC1, ELFN1, PABIR1, FDX2, PRELID3B, ARMH3, SELENON, ENTR1, CFAP410, ZNG1A, CENPVL3, PNMA6E, CRTAP, GSDMA, GGA3, TIAL1, PDSS1, SFTA2, ADAM15,
CLMP, LGALS12, GPC2, DPH1, CTSD, PRSS33, COL9A2, VSTM1, COPS6, PTDSS1, NFATC1, SEC14L3, SOD1, CREB3L2, CHRAC1, ERCC2, BCL2L1, TMEM68, ZFPM1, HBP1, SMIM23, COPS7B, RSPRY1, PMM1, CLIC4,
NANS, BAIAP3, ACBD4, TRIP6, DOHH, WDR77, CSF3R, DAZAP2, ATP6V0C, EIF3G, ADAM29, PPP1R12C, LANCL1, TRMT10B, POPDC3, CRELD2, NLRP3, SLC25A23, OR9K2, OSBPL11, PRSS27, BLOC1S2, KANSL2, RNF32, SURF6,
SP2, GID4, ACTR5, TBC1D22A, DPPA2, TRIM47, ZNF555, HSBP1L1, CXCL1, BIRC6, STAG3, SCNN1G, RPL13A, HIF1A, ATPAF2, LARS2, CCDC69, P4HA2, IQCE, MIIP, DDX42, SLC46A1, ATP11A, LCLAT1, BYSL,
MED20, FOXQ1, TMEM14A, HABP4, ACTL10, CACNA1G, IRF3, TNFRSF1B, LRP12, ULBP2, MTMR9, CENPC, ADAR, TIMM13, ARPC2, FMR1NB, TIMD4, PAF1, MCUR1, CYP4F2, ZNF609, PSME3IP1, PPP4R3A, GRK3, TAFAZZIN,
CIMIP1, PHACTR2, GSDMD, FBXL19, CLEC18B, HAGH, CDC42EP4, HLA-A, SLC25A37, SSBP4, PPP6C, CHIC2, HIGD2B, GDPD4, ARL3, NEIL2, ZNF275, MAP4, ARFRP1, TRAPPC3, FAHD1, UBTF, ZNF592, SST, SIAH3,
PPP1R14B, PPP1R14A, RAB5C, TMEM131, AUP1, PEBP4, ANKRD33B, TAGLN3, DHX16, ZNF789, CACTIN, ULK3, GPR12, HDAC5, STT3A, RGS11, ZNF706, CHMP2B, APOM, NUFIP2, RORB, BAG6, PEAK1, FAM53C, AHCY,
AMER2, MED31, GALNT10, SVIL, TOMM7, PADI6, LETM1, EPPK1, GLE1, ANXA2R, TOR2A, FGF8, EPHB6, HIRIP3, SERTM1, ZBTB24, NCEH1, UGCG, STOML2, EIF1, LCN10, TDRKH, SDF2, PLSCR4, ALDH16A1,
NAA15, SEPSECS, SLC23A1, SFXN2, APTX, DENND5A, FASTKD4, RAP2B, LAMC1, HORMAD1, ZDHHC7, RSPH6A, NEK1, ARHGEF5, SUPT6H, MMS22L, ZNF850, PIGQ, RPS15, SAA2-SAA4, SERTAD1, BBS4, PI4K2B, NHLRC4, SSBP2,
ZNF251, NARS2, SAA2, PPM1L, ZNF124, MYOCD, NGEF, PCP4L1, HTRA2, RSU1, FAM149B1, OTOF, BTBD9, NARS1, CENPX, ANTKMT, ADSS1, STUM, PCNX4, CEP20, SHLD1, NICOL1, BRIP1, MAP10, SERPINB9,
WWP2, CTSK, CTSB, YWHAG, SCNN1D, PPP1R14C, RASGRP4, SCGB1D4, RIC8B, FXN, F2RL1, SLC52A1, SLC4A1AP, PHGDH, NAA25, TBC1D15, MTHFD2, RPGRIP1L, BFAR, TARS2, SRRM5, NDUFA11, CEACAM18, CREM, CMPK1,
SPTLC1, DCAKD, MAVS, POU5F1, CDC20, GPR171, HNRNPH1, DBNDD2, PRDX4, CD33, RBP7, ZNF169, ABCA2, DNAJA3, MYO1A, MMP28, CPSF2, RPLP0, LRCH3, NCF4, CDC123, SEC23A, NDST2, PCYOX1, RPS15A,
TMEM25, MAPRE1, PTMS, NTRK3, SYCP2, SMPDL3B, IFITM2, U2AF2, TMEM97, PRADC1, GPATCH1, CREB3L3, TMEM41A, SLC12A8, PPM1N, DDX17, ZNF385D, ELOVL2, CADM2, DPY19L4, SEPTIN8, MARCHF10, CRACDL, MSANTD5, KASH5,
SPMAP1, RSRC1, SLC22A23, MAPK8, KIAA2013, VPS25, SHOX2, UBFD1, NAP1L2, ANKRD35, NCKAP1, ARID5A, RNF34, ZNF346, RAB20, TP53RK, PLIN5, METRNL, FBXL6, FAM43A, UIMC1, EARS2, CEP131, AP3B1, DOK1,
GRID2, ATP5PF, UQCC5, ZNF837, ADCY4, ADCY9, NAT8, INMT, CEP120, C8G, NCAPH2, MAD2L2, DENND1B, COMP, ALOXE3, WNT7B, GTF3C5, BUD13, MPND, PCYT2, DGCR2, ZNF783, LAPTM4A, RSPH10B2, UBQLN4,
SYN3, DYNC1LI2, LRRC4B, ACBD5, MRPL40, JMJD8, RHBDF1, EXOC6B, CEP170, PIK3R3, KCNH2, CELSR3, DMWD, POLE2, OLFML2B, HMX3, ILKAP, CHD7, GLIS2, KIAA0930, FBXW5, EIF4G3, SSTR4, BCL7C, CFAP20,
SCAPER, PDLIM3, ADA, SEMA6B, USP25, ADAMTS2, MIMS1, PIGU, ATP13A2, GSPT1, TSSC4, GIGYF2, ARHGAP9, ACP2, TACSTD2, PRKCZ, PRRT4, RNMT, MYO6, PTRHD1, LRRC72, GATA5, ATP4A, ZNF197, HPS3,
KNOP1, ARX, NEMP1, CPLANE1, PGGHG, SMIM29, DRC4, CCDC178, WNT10A, UBA52, NFKBIB, NTN1, USP36, YY1AP1, TBX2, CYP26B1, UPF2, PCDHGA8, APBB2, CKS2, TMEM50B, EEF1D, KAZALD1, KLRG2, NSUN5,
GNA14, LRRC42, CLPX, ACAA2, HIP1, MTCL2, PTPN3, TMEM52, BAG1, AGO4, AK9, SLC24A3, DLG5, NOP56, LOC102724428, ENKD1, AMDHD2, CEP95, CAMK2N2, ANPEP, TCF3, ST8SIA6, NUMA1, TXNDC11, ANK1,
SLC22A3, CORO2A, PTK2, TIMM8A, LONRF1, RUVBL2, SHB, TTLL9, HAUS2, ARSA, LRRC57, DUSP15, ATP8A1, SUV39H2, EHD2, MRPL41, LRRC8B, SLCO3A1, PITPNM1, PITPNM2, ELAVL1, GIGYF1, KIZ, MAG, CCDC93,
PLCB3, ALKBH5, C5, SOCS1, SLC25A2, SLC1A5, TUBGCP5, MCRIP1, ECPAS, RFLNA, POLGARF, PALM2AKAP2, H2AC7, TMEM200B, ZNF418, EZR, AMER1, ERCC6, GAMT, ZNF497, HS6ST1, KDF1, ZNF786, HSPA1A, OTUD7B,
UHRF2, REC8, ZGPAT, CMPK2, AGPAT3, APCDD1, MYO9A, BOLA3, TIMM9, ARRDC1, TNIP2, TUBB8, ISM2, TOLLIP, RC3H1, IRF2, MAK16, SLC12A6, KIAA0586, DDX3X, DOK7, WAPL, SELENOK, KMT5B, SVBP,
HPCA, GNMT, CHCHD2, HNRNPR, HNRNPL, CEP192, GSTT2B, ANKRD30BL, ASAP2, HS3ST5, FBXL5, BCAS4, KCNK13, ADAMTS17, ELMOD3, KANSL1, DRGX, FBLN2, ACOT4, CUL3, CBLN1, FOXD4L4, ANKRD13A, CMIP, H1-10
